GO term: positive regulation of fibroblast growth factor receptor signaling pathway
Species: Macaca mulatta
Database: Gene Ontology annotations
Description: Any process that activates or increases the frequency, rate or extent of fibroblast growth factor receptor signaling pathway activity.
Identifier: GO:0045743
Synonyms: positive regulation of FGF receptor signaling pathway; positive regulation of FGF receptor signalling pathway; positive regulation of FGFR signaling pathway; up regulation of fibroblast growth factor receptor signaling pathway; up-regulation of fibroblast growth factor receptor signaling pathway; upregulation of fibroblast growth factor receptor signaling pathway
Parent terms: is a positive regulation of signal transduction; is a regulation of fibroblast growth factor receptor signaling pathway
Regulates: positively regulates fibroblast growth factor receptor signaling pathway
Aspect: biological process
Evidence codes: IBA biological aspect of ancestor; IEA electronic annotation; ISS sequence or structural similarity

Genes annotated directly (4):
- DSTYK (dual serine/threonine and tyrosine protein kinase): involved in, IBA; IEA; ISS
- ITGB1 (integrin subunit beta 1): involved in, IEA
- PRKD2 (protein kinase D2): involved in, IEA
- SMOC2 (SPARC related modular calcium binding 2): involved in, IEA
